Organism: Macaca mulatta
Source: Gene Ontology annotations
Aspect: molecular function
Evidence codes: IBA biological aspect of ancestor; IEA electronic annotation

Genes annotated directly (1):
- ADSL (adenylosuccinate lyase): enables, IEA; IBA

GO term: (S)-2-(5-amino-1-(5-phospho-D-ribosyl)imidazole-4-carboxamido) succinate lyase (fumarate-forming) activity
Catalysis of the reaction: (S)-2-(5-amino-1-(5-phospho-D-ribosyl)imidazole-4-carboxamido)succinate = fumarate + 5-amino-1-(5-phospho-D-ribosyl)imidazole-4-carboxamide.
Identifier: GO:0070626
Parent terms: is a amidine-lyase activity
